KCNC1
Homo sapiens, Harmonizome dataset Pathway Commons Protein-Protein Interactions

potassium channel, voltage gated Shaw related subfamily C, member 1. This gene encodes a member of a family of integral membrane proteins that mediate the voltage-dependent potassium ion permeability of excitable membranes. Alternative splicing is thought to result in two transcript variants encoding isoforms that differ at their C-termini. These isoforms have had conflicting names in the literature: the longer isoform has been called both "b" and "alpha", while the shorter isoform has been called both "a" and "beta" (PMIDs 1432046, 12091563). [provided by RefSeq, Oct 2014] (NCBI Entrez Gene Database, 3746)

Link: http://www.ncbi.nlm.nih.gov/gene/3746
Set type: interacting protein
Association: protein-protein associations from low-throughput or high-throughput protein-protein interaction data
Measurement: association by data aggregation

Genes (7):
ANK3, CAMK2A, DLG1, KCNC2, KCNG3, KCNH1, KCNV2
